# PD135211

Organism: Homo sapiens
Source: Probes & Drugs

Targets (4):
- JAK1 (Janus kinase 1): covalent; biochemical pActivity 6.54
- JAK2 (Janus kinase 2): covalent; biochemical pActivity 5.95
- JAK3 (Janus kinase 3): covalent; biochemical pActivity 7.18
- TYK2 (tyrosine kinase 2): covalent; biochemical pActivity 5.5
